Organism: Aspergillus nidulans FGSC A4
Source: Gene Ontology annotations
Aspect: cellular component
Evidence codes: IBA biological aspect of ancestor; IEA electronic annotation; ISA sequence alignment

Genes annotated directly (4):
- ANIA_04345 (thiamine pyrophosphate-binding protein): part of, IBA
- ANIA_04430: part of, IBA; IEA; ISA PMID:20081005
- ANIA_04956: part of, IBA; ISA PMID:20081005
- ANIA_10808 (putative thiamine pyrophosphate enzyme): part of, IBA

GO term: acetolactate synthase complex
A dimeric (a large and a small chain) or tetrameric (two large and two small chains) enzyme complex. Catalyzes the formation of acetolactate from pyruvate.
Identifier: GO:0005948
Synonyms: acetohydroxyacid synthase complex
Parent terms: is a transferase complex; part of cytoplasm
